# positive regulation of T cell differentiation in thymus (GO:0033089)

Organism: Mus musculus
Source: miEAA, GO Annotations indirect mature

microRNAs (24):
- mmu-miR-126a-5p
- mmu-miR-141-3p
- mmu-miR-17-5p
- mmu-miR-1912-3p
- mmu-miR-19b-3p
- mmu-miR-200a-3p
- mmu-miR-210-3p
- mmu-miR-290a-5p
- mmu-miR-292a-5p
- mmu-miR-297a-5p
- mmu-miR-3087-3p
- mmu-miR-338-5p
- mmu-miR-344d-3p
- mmu-miR-344e-3p
- mmu-miR-34b-5p
- mmu-miR-410-3p
- mmu-miR-425-5p
- mmu-miR-541-5p
- mmu-miR-669a-3-3p
- mmu-miR-669a-3p
- mmu-miR-669o-3p
- mmu-miR-741-3p
- mmu-miR-758-3p
- mmu-miR-9-5p
